Organism: Mus musculus
Source: miEAA, KEGG mature

microRNAs (107):
mmu-let-7e-5p mmu-miR-297c-5p mmu-miR-466n-5p mmu-miR-1198-5p mmu-miR-511-3p mmu-miR-694 mmu-miR-1199-5p mmu-miR-706 mmu-miR-19a-3p mmu-miR-150-5p mmu-miR-15a-5p mmu-miR-709 mmu-miR-466j mmu-miR-17-5p mmu-miR-129-5p mmu-miR-344g-3p mmu-miR-667-3p mmu-miR-329-3p mmu-miR-466p-5p mmu-miR-743a-3p mmu-miR-466d-3p mmu-miR-546 mmu-miR-665-3p mmu-miR-190a-5p mmu-miR-466o-3p
mmu-miR-142a-5p mmu-miR-3108-5p mmu-miR-362-3p mmu-miR-297b-3p mmu-miR-139-5p mmu-miR-216b-5p mmu-miR-509-5p mmu-miR-760-5p mmu-miR-466c-3p mmu-miR-16-5p mmu-miR-466m-3p mmu-miR-127-3p mmu-miR-297a-5p mmu-miR-93-5p mmu-miR-692 mmu-miR-466k mmu-miR-125a-5p mmu-miR-466h-5p mmu-miR-331-5p mmu-miR-10a-5p mmu-miR-466a-3p mmu-miR-125b-5p mmu-miR-134-5p mmu-miR-5127 mmu-miR-680
mmu-miR-3102-3p mmu-miR-3104-5p mmu-miR-3969 mmu-miR-1195 mmu-miR-10b-5p mmu-miR-20a-5p mmu-miR-466n-3p mmu-miR-5101 mmu-miR-3082-5p mmu-miR-466a-5p mmu-miR-9-5p mmu-miR-466f-3p mmu-miR-466q mmu-miR-669m-5p mmu-miR-297b-5p mmu-miR-466l-3p mmu-miR-5135 mmu-miR-495-3p mmu-miR-208a-5p mmu-miR-541-5p mmu-miR-301b-3p mmu-miR-466e-5p mmu-miR-192-5p mmu-miR-1b-5p mmu-miR-146a-5p
mmu-miR-339-5p mmu-miR-351-5p mmu-miR-466i-5p mmu-miR-466e-3p mmu-miR-125a-3p mmu-miR-298-5p mmu-miR-466b-3p mmu-miR-3082-3p mmu-miR-24-3p mmu-miR-1192 mmu-miR-145a-5p mmu-miR-466p-3p mmu-miR-5098 mmu-miR-669m-3p mmu-miR-466m-5p mmu-miR-20b-5p mmu-miR-467g mmu-miR-216a-5p mmu-miR-1187 mmu-miR-3089-5p mmu-miR-203-3p mmu-miR-466d-5p mmu-miR-106a-5p mmu-miR-296-3p mmu-miR-743b-3p
mmu-miR-466i-3p mmu-miR-106b-5p mmu-miR-19b-3p mmu-miR-363-5p mmu-miR-27a-3p mmu-miR-466l-5p mmu-miR-223-3p

microRNA set: Systemic lupus erythematosus
